Organism: Saccharomyces cerevisiae
Source: YeastEnrichr library GO Biological Process 2018
Set type: genes annotated to a Gene Ontology biological process

Genes (12):
CDC9 POL30 PRI2 PRI1 POL1 HCS1 MPH1 POL32 DNA2 POL12 POL31 MGS1

Gene list: lagging strand elongation (GO:0006273)
